Organism: Homo sapiens
Source: Enrichr library DepMap CRISPR GeneDependency CellLines 2023
Set type: genes whose CRISPR knockout reduces the fitness of a cancer cell line
Resource: https://depmap.org/

Genes (332):
ACACA, ADNP, ALG10B, ANXA8L1, AP1B1, ARF1, ARF6, ARHGAP11A, ARHGAP29, ARMC5, ASB6, ATIC, ATP5MG, ATXN10, AURKAIP1, BARD1, BET1, BIRC2, BIRC6, BMF, BORCS8, BRCA1, BRCA2, BRI3, BRIP1,
BRPF1, BTAF1, BTBD9, C12orf56, C17orf58, C1QBP, C1QTNF4, C3orf38, CACYBP, CAD, CCDC12, CCDC51, CEP350, CEP43, CEP85, CEP97, CERCAM, CFAP57, CHD8, CHKA, CLK2, CLPX, CNIH4, CNTNAP3, COA7,
COASY, COG2, COG4, COIL, COP1, COQ2, COQ5, COX5B, COX6B1, COXFA4, CRYGD, CTBP2, CXXC1, CYC1, DDA1, DDN, DERL2, DET1, DIP2B, DIS3L, DNAJA1, DNAJB6, DNAJC30, DNM1, DPH1,
DPH2, DYNC1LI2, E2F1, EAF1, EGR2, EIF5B, ELOF1, EPOP, ERBB2, ERRFI1, EXTL2, F3, FAAP100, FAAP20, FAF2, FAM25A, FANCE, FANCF, FANCM, FASN, FBXL18, FERMT2, FKBP1A, FKBP8, FPGS,
FRAT2, GART, GAS1, GGNBP2, GJA3, GLRX3, GMNN, GOLGA8N, GPATCH1, GRHL2, GRK2, H2AC7, H4C7, HAPSTR1, HECTD1, HNRNPA1, HOXC13, HOXC4, HOXC6, HOXD13, HSBP1, HSD17B12, HSF1, HYDIN, IMPDH2,
INHBE, INTS10, INTS14, IPO5, IREB2, ISYNA1, ITGAV, ITGB5, JUNB, KAT2A, KCNJ9, KCTD10, KEAP1, KLF5, KMT2D, KNTC1, KRAS, KRT31, LAMTOR4, LARP6, LIN37, LST1, LTB4R, MAPKAP1, MBTD1,
MEAF6, MED10, MED7, METTL17, MIPEP, MMACHC, MRPL24, MRPL44, MRPL50, MRPL58, MRPL9, MRPS18B, MRPS28, MT2A, MTHFD1, MTIF2, MYBL2, MYG1, MYNN, MYO9B, MZT2A, NAA30, NAA38, NAMPT, NASP,
NCOA4, NDE1, NDUFA13, NDUFA5, NDUFA6, NDUFAF3, NDUFAF4, NDUFB6, NDUFS2, NFU1, NOL3, NPB, NPEPPS, NRDC, NUP58, OCLN, OR10C1, OR1E2, OR4C46, OR4K1, OR4N2, OR6C6, PALB2, PC, PCNX3,
PDCL3, PDE12, PFAS, PHC1, PIK3CA, PIK3R4, PNISR, POLR2M, POM121, PPARG, PPP1R1A, PPP1R3E, PPP4R3A, PPP6C, PPP6R3, PRKAR2A, PRPF39, PRRC2A, PRUNE1, PTAR1, PTMS, PTP4A2, PTTG1, PYM1, PYURF,
RAB10, RAB6A, RABIF, RANBP1, RBM10, RBM27, RBM5, RCC1L, RELA, REV3L, RFC1, RFK, RGP1, RICTOR, RNF168, RNH1, ROPN1, RPE65, RRAGA, RRAGC, RTTN, SCAF1, SCG5, SCNM1, SDHAF2,
SEC24C, SELENOW, SETD2, SGCA, SGPP1, SHLD2, SLC1A5, SLC25A10, SLC25A5, SLC2A1, SLC3A2, SLC4A7, SLC7A5, SMARCA4, SMARCD1, SMS, SOWAHC, SOX9, SPINT1, STK40, STX4, STXBP3, SUZ12, TACC3, TADA2A,
TAF13, TBC1D10C, TBL1XR1, TCERG1, TEDC2, TEFM, TIE1, TIMMDC1, TIPRL, TKT, TLN1, TMEM127, TMEM242, TMEM41B, TMX2, TNNT2, TOR2A, TRAF2, TRAF3, TRIB1, TRIP13, TSC1, TSC2, TSC22D2, TUBB4B,
TWF1, TXNRD1, UAP1, UBA5, UBA6, UBAP2L, UBE2A, UBR5, UFL1, UFM1, UGDH, UMPS, UQCC3, UQCRQ, USF2, VCPIP1, VPS4A, WARS2, WDR26, WDR38, WDR48, WNK4, XRCC2, YEATS2, YJEFN3,
ZC3H13, ZNF217, ZNF273, ZNF428, ZNF468, ZNF593, ZNF91

Set: VP229
